TBX18
Homo sapiens, Harmonizome dataset JASPAR Predicted Human Transcription Factor Targets 2025

Link: https://ncbi.nlm.nih.gov/gene/9096
Set type: transcription factor
Association: target gene-transcription factor associations predicted using known transcription factor binding site motifs
Measurement: association by computational motif search

Genes (2500):
SYCE3, H4C15, CSF2RA, SLC39A13-AS1, SERPINF2, TCP10L, H3C7, QTGAL, EPS8L2, ZKSCAN3, EPX, TICAM1, CYB5A, GRK1, PAX2, LINC02762, HMGCL, OR1N1, H2BC4, SMOX, CRELD2, SASH3, SLCO1B1, GOLGA6L1, PAGE4,
SDSL, HOOK2, ACOD1, MEST, IQUB, ALG12, MTMR9, PTTG1IP, MAMSTR, PBX2, ZNF761, GAB4, USP32, IL36B, ALG1L2, MUCL3, CHGA, VDAC2, AKR1C1, TRIM6-TRIM34, LYPLA2, DNAJB8, ANKRD37, PDE4C, MOBP,
TAF11L7, EIF5AL1, HIF3A, PKN1, CD300A, LY6G5B, KRTAP5-7, HOMER2, LNCOG, SPDYE14, NDUFV1, STING1, ZNF574, SOAT1, CORO1A, KCNV1, ARRDC2, CD320, MOGAT3, CDH24, SIRPD, MIA3, POLR1A, AKAP14, SLC38A1,
KCNAB2, DCLRE1B, ADCY2, TESMIN, SLC23A3, ARPC1B, DHX34, TVP23C-CDRT4, GOLGA6L6, GOLGA6L24, FGFR4, ROPN1, DAG1, GPR25, LRIG1, CYP3A7-CYP3A51P, PAPOLG, MOGAT2, PJA1, FOXD4L3, PIKFYVE, VCL, ZP4, VNN1, PDE8B,
IRF7, SOX13, PLEKHH2, ZNF80, SLC12A9, PDE6B, FGFRL1, RBAK-RBAKDN, DNPEP, RCSD1, MRPL35, NUDT19, RUNDC3A, CD27, LNX2, FBF1, CD160, PAM16, ATP6V0B, KRTAP11-1, CYP2C18, TIRAP, TBC1D25, TAF11L6, TAF11L4,
KLC3, PRCP, SRFBP1, PAPSS2, TMEM164, ZNF572, GPRIN1, DGAT2, PLA2G4B, CLTRN, SSB, PIGU, OR8U3, DENND3, TEX13A, SPINT4, SLC19A1, GP1BA, TCF7L2, STYXL2, TAF11L14, YIPF6, KLHL27, XAGE1A, SH2D3C,
ASMT, TAF11L13, ALPP, EIPR1, SALL4, KCNMB3, PNKD, PABIR3, IL3RA, SPRR1A, TAF11L2, RASGEF1B, FYCO1, NRP1, MCEMP1, BECN2, ARHGAP42, SYP, GARIN5A, KCNK16, TMEM31, PPP3CA, TCEANC2, IL9R, PKHD1L1,
ZNF391, NANOS3, NCF1, PTP4A2, LGALS7B, GKN1, LIN9, CARD11, STARD6, GNAI3, TMEM35A, PGAM4, PTAFR, TENM3, GGA3, TCP11L2, VGF, CRB2, RBCK1, WNT3, WNT9B, GPR26, ARGFX, PRAMEF20, XCL1,
OPN1MW3, CIMIP2A, PRSS58, VPS72, DPP7, TRNT1, UFSP2, MAL2, DTX3, SPANXA2, FOXI1, SHOX, MPG, PSME1, TUBB3, GALP, PRDM11, TTF2, PADI1, HAS3, NDUFB2, RDH13, TMEM80, ZG16, TANK,
IRAK3, PPT2, DHDDS, GZMM, TCEAL6, KCNH8, FOXD4L1, ITM2C, CUL9, DCANP1, GBP6, TGFB1I1, CLPP, ATP6AP2, PRMT9, G6PC3, RTP5, RGPD6, NUDCD1, OR2W1, LAPTM4B, DDX39B, APOC1, DNAJC24, DCDC1,
RNF223, MICB, ABCG4, HPSE, PNPLA6, PILRB, MTMR1, JPH2, TMED5, CDC6, ARPP21, PTPRF, C5AR2, TPRX2, UGP2, APOC4, CNPY3, PLS1, OR10H3, OR7D4, CCR7, TRAPPC9, GAGE12C, GAGE1, GAGE13,
GAGE12H, GAGE12D, GAGE12E, GAGE12F, GAGE12G, GAGE2E, GAGE2A, ZNF439, ZCCHC7, LRIF1, ZNF267, SULT1C4, TMEM72, ZNF730, B4GALNT2, HPR, OR5K1, GOLGA4, COX8A, AGA-DT, PRSS8, FOXB1, OR51L1, IGSF22, ARPC4-TTLL3,
UPK3B, RPP21, SOAT2, MINDY1, PRUNE1, SRRM3, GAPDHS, DES, ECRG4, PSORS1C1, OR1D5, CXXC5, PSMA4, KRTAP5-2, CIB3, CAVIN2, PLIN4, TGDS, NUDT10, CYP4Z1, ASIC1, ZNF865, MSI2, CHIT1, POLR1D,
ADAMTS3, R3HCC1L, MEA1, TRNP1, SLC25A15, OCM2, VTCN1, OR51G1, MAPK14, GUCA2B, FCN2, AK4, FAM47E-STBD1, FBXO43, ITPA, NR2E3, COL27A1, FOXA2, DDX59-AS1, ODF4, STK4, LGALS13, ZNF660, DNAJC5G, SPSB4,
HNRNPCL4, OR5I1, GUCA1ANB-GUCA1A, ZNFX1, GNAI2, MZB1, APOBEC3G, PTCH2, MASP2, PGM5, ARK2C, MRPL43, SLC30A3, SIK2, TSSC4, OXSM, PRB2, STON1-GTF2A1L, PLPP6, GMDS, FRG2C, NPIPA8, SSR1, DDB2, DNAH3,
CD163L1, CFAP73, PXMP4, USP37, SIGLEC16, PGK1, LSMEM2, OR2T34, CCT2, TCF7L1, EPHX4, OR12D3, PLPPR2, DPEP2, KCNE1, GABRP, HSPD1, EXO5, FAM181A, TPGS1, TAF11L3, NCAPG, KRT7, C5, AGFG2,
PRAMEF33, FOLR3, GGT6, CFAP418, TFR2, EPHA3, MAGEA10, RNASE7, FCRL1, OR52E8, PLAAT3, CEACAM16, FAIM, NUP188, DOLK, GALNT8, PTRH2, H2AC11, ZC3H4, NPY4R2, UCP3, SLIT3, FAM236A, OR51B2, MCM7,
ENO2, OR6C70, ICAM2, BPIFB4, TNN, VTA1, LALBA, ARID5A, EXOSC4, CCL17, KPLCE, COL5A1, LEMD3, HOXD9, DAND5, LINGO2, DCUN1D3, ERI2, PPP1R1C, DNAH14, ADAD2, WDR53, TIPIN, FXYD6-FXYD2, KIAA0040,
WDR5, KANSL3, FER1L5, ATCAY, AS3MT, APOBR, ASS1, STAM, MESP2, DAZAP2, TINAGL1, PRAMEF26, CHODL, SPDL1, XRCC1, TTLL10, ZNF28, ATP5MGL, OR5F1, GDF3, DCK, LBX2, UNC93A, DNAH7, ZBTB7B,
SIRT1, PRR5L, BPIFA2, MSH2, OR7G1, NOMO1, MAGEB2, LCE1B, TSSK4, SRP68, CTSL, TSC1, CD40, ROPN1L, SLC25A35, SGPP2, BCL11A, PHF20, PHGR1, MARCHF4, POLD4, AAMP, CEP295NL, PMPCB, ST3GAL5,
RAET1E, GABRR1, LRP10, DDX3Y, TMSB4Y, PCDHGC5, CBLL2, MAT1A, KLK12, PRR15, CFAP96, RABGGTA, CALB1, IQCJ-SCHIP1, HOOK1, POLH, RPL35A, MTMR11, EFNA3, MRPL33, MCF2L, PTGES2, SLFN12L, FZR1, RAB28,
OR56A1, ALDH6A1, G2E3, SPINK5, MKRN3, SLC27A4, MAGEA8, PYDC1, CXCR2, CSTF3, CLCF1, LCE1D, KLF4, ZNF593OS, SLC6A4, SND1, RECK, RMI2, NLRC5, NXNL2, TRHR, NAXD, ARID3B, PABIR2, SEMA3E,
FAM3B, GTF2F2, MTOR, PCSK9, ARK2N, LILRB4, CDC42EP5, WHR1, CPLANE1, GOLGA6L26, PPAN-P2RY11, PAIP1, REM2, FGF16, CACNG3, ADAMTS19, SYT5, PAPLN, TTLL3, DNAJC5, SCGB1C2, PSD3, TRIB3, SIGLEC1, TEX36,
GLP1R, ZNF236, KIF7, OTOP3, VPS54, LEFTY1, PHYHD1, FCRL3, NPS, KRTAP2-2, RNF8, VCX3B, CDK10, FGD2, REST, SFXN3, MAP2K6, CYB5B, NSD2, SLC61A1, ZNF169, GPR148, CD22, CHST11, CLSTN1,
OR10G3, CTNS, SHPK, SPATA17, OR52E2, WDR64, SEC14L5, ZNF202, XKR8, TANGO6, RBP7, AMMECR1L, TMEM191C, UPF1, ANKLE1, CBARP, IL17B, ANKRD66, PDCD6, LACRT, CCDC74A, MAP3K3, CTU1, GAD1, SOFU1,
CCL19, SPDYE6, TMEM213, NUCB1, RPL3L, SUSD3, MAGEC1, TSPAN4, AMOTL2, ATP10A, KRTAP10-11, PORCN, TOP1MT, HELLS, PNLDC1, SMIM35, BCL2L13, USP30, NOL7, DRD3, ZNF282, MYLK2, OR2A7, CERS4, SLC1A6,
GOLGA7B, GPRC5A, EIF5, FAM110A, BSND, ABRA, LIMK1, NR1H4, CDH15, GPR52, DNAJB12, NPNT, CALCOCO1, GFRA1, PLA2G1B, CA8, SPMIP9, OR2D2, OR52E5, C1QTNF1, DCTN6, IL22RA2, ANLN, TLCD1, AQP8,
CERKL, NEUROD1, ZCCHC4, RPL10A, ZNF490, ZNF483, TSPAN16, TRIM72, BBLN, CD99, ARF3, OR2A4, UBE2Z, DAPP1, MYLK3, DDX60L, H2AC6, PCOLCE, KDELR3, GPD1, CNTLN, OR5P2, ATP5MF, ATP5MF-PTCD1, CYGB,
RPS6KB2, PXYLP1, NAA40, SERPINB10, ZNF30, CES2, CIAO2B, FA2H, ERCC1, ETFA, NUDT1, MRM2, MAGEB17, NPPA, RPL27A, TRIM66, CLEC18C, PHOX2B, GML, MOB3B, FIGLA, CAPN1, LBHD2, FOXD4L4, FCRL4,
JAGN1, GNG14, P2RY8, NME1-NME2, TBX10, PLEKHF2, PSEN1, CNKSR1, CMC4, CRK, CALML3, RFPL1, CLEC4A, OR51V1, ZBP1, ABI2, IQCN, THRSP, KRTAP5-1, EBLN2, PCDHGA7, SPMAP1, FAM234A, CELA3B, WDR43,
PTPN1, PLA2G2C, OR1M1, CP, RRM2, EDN3, SIGLEC7, SYNPO2, SCN4A, ZEB1, TNNI2, ZNF780A, FAM9B, BATF2, ZNF212, DOCK3, CDCA3, ADAM32, OTOG, RCAN1, SPATA46, XPNPEP2, DEPDC7, MT1B, CFAP97D2,
CEMP1, FDX2, CTF1, SBNO1, TEX51, UGT1A6, GJD2, CTTNBP2, TATDN2, SERPINF1, IL36RN, GINS4, ERICH3, SCAPER, RANGRF, PIGW, CDHR5, OR10V1, GBP5, CYFIP2, ASIC2, CCZ1B, MAN2C1, SLC25A37, ACTR6,
DDX11, MGST2, ADGRE5, CALML5, CLDN2, AKIRIN2, BANF2, COMMD3-BMI1, FAM180B, SRL, RIPPLY1, GAGE12J, LPP, HAT1, SDCBP2, NFKBIB, TAAR5, PDE1B, METTL13, STPG1, TINAG, METAP2, RAB21, RASSF3, GALNT15,
CHRND, HOOK3, SOS1, HEATR9, CHEK2, ATP6V0C, DDX10, BBS2, KRTAP21-1, HSPB8, KMT5C, RPA4, LDAF1, STX16, EMC10, ITIH2, GREB1L, AGAP3, XTBD1, EXOSC8, CFAP53, ELANE, B3GALT5, CASQ1, PRDX1,
LY6G6C, KIAA0232, SVOPL, INSC, FFAR2, OR10AC1, ACYP2, OR10X1, DNAAF3, AP1M2, RNF125, PICK1, SSR4, MGST1, MED18, SLC25A23, GPR18, THAP3, SEMA4A, ARG2, RAET1G, STEAP3, NOP53, MYH16, TRAF3IP3,
ELOF1, XKR9, PARPBP, NUP37, NKAPL, SLC6A19, WFIKKN2, ACBD4, EPS8, KIF27, SLC22A24, ATP13A2, LMAN2, BEST2, ZNF805, PRDM9, HEATR6, USF3, TMEM109, EIF3C, KDELR2, APOE, WDR47, IL2RA, NSUN3,
GLI3, KIAA1143, OR3A3, PPIL2, CACNB3, MRPS22, CEBPB, CWF19L2, SDE2, B3GNT5, LRP5, OR5M10, PWP2, CALCRL, GPHA2, BCL2L2, SACK1H, FERMT3, RNF123, NRDE2, TPM4, RFC5, TTBK1, GRK2, DDX43,
DDAH1, PGRMC2, MTPAP, APOL5, TRAPPC1, CNTROB, CLEC17A, LDHD, DRP2, SLC13A2, CCN5, POLR3C, RNF115, QTRT1, CLHC1, ARHGEF18, MALSU1, IL6R, MUSK, NOLC1, WSB2, CMBL, TMCO5A, RAET1L, PLA2G4E,
OSBPL6, PDPK1, HOXD13, LONP1, TMPRSS9, FAF2, SRC, SCNN1A, SERPING1, APOL1, ADAMTS18, ZNF395, LYZL2, PATE1, SPMIP5, ATP7A, SINHCAF, ZNF831, EHBP1, TMED8, SAMD15, USP43, RASGRF2, GABPA, BBIP1,
ZBTB46, CNTNAP1, PLXNB1, CCNY, MANBAL, LRRC52, ALPK3, SPATA1, ASAH2B, SERPINB7, DRAM1, RPS4Y2, CLPSL1, MYRFL, SPATA19, LCE6A, KIF4A, CADPS, SMIM47, OLFM4, ZNF700, NIPAL1, SHMT2, LIN28A, BTBD17,
AGXT2, CD3D, SLC38A3, GALNT3, ZNF701, GGNBP2, PRR22, ESPL1, REXO2, MYB, COCH, PTGER3, GAL3ST3, PARD3B, LYRM1, ANO9, TYW5, RASSF8, BRSK1, ARMC9, NICOL1, MT1H, TMED7-TICAM2, ZNF613, TMEM144,
SART1, WNK2, PSKH2, SEMA5A, OR2M7, RBBP6, PDXDC1, UQCRHL, TMEM231, PRKD2, IL17C, SCGB1A1, S100A7, TBCC, CTAG1A, CCDC63, SERPINA9, BRIX1, ITIH1, RFXAP, ZC2HC1C, KIF15, FCHSD1, NFXL1, RCC1,
SPCS3, TEX13B, TSPO2, SDF2L1, MAGEA2B, ZNF23, LEPROT, CIROZ, SENP2, RAB6C, SLC2A7, AVL9, NCOA4, SNX21, TNNC2, TIMM9, GHSR, PTP4A3, SLC16A5, MED6, GAPVD1, MLANA, TLK2, ZNF727, WHRN,
ZNF33A, KIF20B, ZACN, EDRF1, ZNF467, LHX8, PDE5A, CIMIP2B, SLC6A14, VAC14, NFILZ, DPEP2NB, CYP26C1, CCDC61, BDNF, FARP1, OXSR1, PRR20G, HMBOX1, INTS9, FAM32A, CCL3L3, DBH, RAB15, PAX5,
COL4A2, KRTAP4-6, RND1, CD1E, CEP162, RNF213, COX7A2, CREM, CUL2, PRPF38B, NMRK2, CSTB, TRIM49D2, KLHL6, NOMO3, TPRN, RASIP1, GBA3, ZNF496, GPAT4, POTEB3, CXCL13, CLPS, KIRREL1, POLR2H,
SCEL, PRSS22, CRABP2, FBXO6, JPH4, CARD14, OR10T2, TSPEAR, CD2BP2, SGK3, IL1R2, GNGT1, SNX30, CRB3, RGS8, CDK20, FILIP1, NAPG, RCCD1, SOX10, FES, MMACHC, MKNK2, SLC16A3, PIDD1,
RPS11, CLIC6, DNAJC5B, PRR11, S100PBP, KLK10, DOCK11, TMEM225B, OR2AE1, CMTM2, DOC2A, FHAD1, RUNX1, CABYR, DSC3, SYCP2, COQ9, CIAPIN1, MAPRE2, DHRS7C, GP6, PTPN20, CUL5, ARFGAP3, FAHD2B,
TXNDC2, HSP90AB1, DDTL, ATXN2L, FAAP24, TIGD4, ZNF679, SLC4A9, HPDL, MAP2K1, MT4, PCSK5, MOG, SLC6A20, EIF3E, PMS1, FOXR1, POMK, CNTNAP2, APPBP2, NAA15, CRIPTO3, ADAM33, AMBP, UBA2,
PPM1E, OR2C3, ESRP1, CACYBP, RHOXF1, GLMN, KRTAP13-3, FOXE3, COX7C, IRF5, STK17A, MACROH2A1, GCNA, PCDH15, PLET1, ATP9A, KLHL1, RIBC1, TBC1D12, PPP1R36, MRPL16, GALM, OSGEPL1, ZFP42, SIGLEC8,
CACNA2D4, LPIN1, FAM240A, BOLA3, KIF5C, CMTM7, PRAC1, PCDHA5, MFSD8, DSG4, ZNF735, TBX5, DBX2, ATOH1, VMP1, TRAPPC13, SHLD3, LXN, IKBKE, AARD, DRD2, KTN1, IL32, PLEKHH3, MAP4K3,
GPR78, TP53AIP1, SLC26A9, CLN3, MDFIC2, KCNC3, GPLD1, GOLT1A, FOCAD, TBC1D26, TAC3, STXBP5L, CCDC169-SOHLH2, S100A6, SPACA7, EPN3, ANXA9, ZNF616, EXD2, SHFL, BICDL1, LITAF, A2ML1, TRAPPC2L, SLC29A1,
SLC22A13, VWA5B2, CEP89, TENT5D, LRRC66, BFAR, PARN, EXOSC5, MDN1, CDX1, AGPS, NFE2L2, ATP23, GPR20, RPL15, FMO3, FBXW8, ARHGAP25, GRM7, TEX30, EGFL6, INIP, RNASE3, PRAMEF15, PCGF5,
ZBTB21, NKD2, SAXO3, TEKT1, MDFIC, ATP1A3, SNX22, OBP2A, PDIA6, TMPRSS11B, GPSM2, MMP28, NCEH1, OBSCN, CSE1L, LDOC1, PAGR1, TFAP2C, STK36, RNF25, DNMT3L, MMP15, SPRING1, ATG9B, ERBB4,
ADAM20, NXF3, GIPC1, MRPL3, ADTRP, GPR142, CNN1, SNX20, USP17L2, IL11RA, TAS2R42, OGA, KRT82, RTL3, LRRC7, TEKT3, MAIP1, STAT5A, FAM131A, GDNF, LTA4H, MRPS14, BDH1, TRMT10B, MPO,
SRI, XPO5, P2RY4, CSPG4, FCGBP, CLCN1, IL17RE, CAPNS2, PRPS1L1, MRPL41, CALR3, MT1F, NKX2-6, TOMM20L, SLC11A1, COL24A1, SYS1, MCMDC2, TCTN3, KCNB2, ABCG5, TCN1, RRP12, MLST8, SYNGR4,
TMEM143, C1QC, APOBEC3D, PRDM16, TMEM74B, CLDN1, CLDN16, PRICKLE1, NKPD1, ADGRG5, ZCCHC8, EGFL7, FFAR3, SH3RF2, EVI5, LMNA, TUSC3, ATF3, LCE1E, ECH1, RIMBP2, DMAP1, HSD17B4, STAC, RALYL,
ANKRD35, RGL4, PDHX, NFIA, LZTS1, ZNF583, COG2, UNC5C, IL18, TEX28, TKTL1, DUSP28, CNGA3, SLC35F3, DCDC2B, IL5RA, GLDN, BUB1B-PAK6, ERCC5, CCDC116, SNRNP48, PXDNL, CTAGE15, HID1, B9D2,
GRIK3, ROBO4, EFCAB5, ZNF469, CD33, AKAIN1, AGA, SPACA5B, PLEKHM1, MYO15A, RBMX, RRP7A, MEDAG, TPSB2, MGST3, RIIAD1, ADAMTS4, PSMD9, LIPN, SCYGR3, TMEM107, ZNF567, RASSF4, ZCRB1, EMX2,
NDUFB8, PSTPIP1, PLEKHF1, SELENBP1, MRPL10, LRRC46, ASNS, KCNC1, RNASE13, SPINK13, SLC28A1, PRSS50, PHF14, CHID1, NHERF4, MARVELD1, ATXN2, OR1F1, C1QTNF8, AGTR2, PCDHB13, NR1H3, CIMAP3, TMEM259, SPATA6,
PAX7, NOTCH2NLB, GEMIN2, UQCRC2, SFPQ, CTAGE8, APLP1, SPDYE8, PLCXD1, P3H3, RHOXF2B, PSMA7, CYP19A1, GNG8, HMGCS2, ACSF3, SYNGR2, ERICH1, ZFHX2, NFKB1, ENTPD3, VCX, ADH1C, SLC6A2, XAGE2,
LAG3, NANOS1, S1PR1, SNX9, GUCY2F, CD36, CSNK2A2, OR13C5, TRPV2, TMPRSS7, ATP10D, CATIP, CCDC182, TAS2R5, RIPPLY3, TOMM5, MS4A2, THTPA, CDHR2, NPRL3, MAP2K5-DT, LYPD2, NRBF2, ARL6IP4, SMPD1,
CCDC160, GZMK, MAP3K14, APBA2, MEX3C, ZNF462, CD1B, OR1J1, TOR4A, BCHE, BNIPL, WFDC2, GRIN3B, EIF3B, G3BP2, DGKQ, PNPLA2, TNIP1, SYNE2, CPSF4, DNHD1, VSIG2, TMEM132E, LGALS9, ZDHHC5,
OPALIN, TMEM270, PWP1, CIBAR2, RNF10, ACOT2, ZAN, MORN3, NUDT5, CTRL, CBY3, CHRDL2, CST11, KLF5, SERPINB1, TELO2, ARID3A, HSBP1L1, BTBD8, PTPRE, BCAT2, WNT8B, CTPS1, FCGRT, SERPINA7,
TTI1, RPRD1B, SCN2A, ZFYVE9, FAM237A, EPAS1, ZNF853, TEKTL1, LARP1, FAM50A, TERF2, SFXN5, ZSWIM1, NRSN1, TMEM91, GNB5, ZNF541, FANCG, AMPD3, MFAP5, LRBA, ZNF74, GLIPR2, ASB17, CCDC183,
ETFBKMT, CXCR1, PPM1M, RASSF7, ODAD3, PNMA5, ZNF714, ANO5, TAOK2, UPP1, OR2V2, DPEP3, DYNLRB1, FLACC1, FCSK, TFDP3, KCTD2, CYSTM1, EEF1A2, SYMPK, TRIM48, CLMP, CDC20, RAD51, LACTBL1,
COX4I2, SIPA1L1, RAB4B, NPR1, ANKRD12, ATXN7L2, BICRA, CABP5, ATP6AP1, OPTN, MIA, FRMD4A, VPS45, LIPG, MOXD1, TOX4, SPACA4, ENTHD1, REL, TTC12, ITPRIPL1, PCNX1, OR4F17, CHP2, OR1S2,
NTHL1, SSBP3, TFPI, TMEM128, CHAMP1, TMEM236, GPR152, NAT8, SLC45A1, GAB2, MRI1, HES7, SLC25A17, WSCD1, RFX6, H2BN1, TMEM121, CDRT15L2, NDNF, CCR2, NLRX1, IFITM3, PLA2G4F, TUBA8, PDZD2,
GLYCTK, CCSER1, AOX1, HM13, PILRA, CCL28, SLC66A1, HMOX1, CNTF, OR4D11, KIN, FAM229A, SIGLEC9, ARHGAP27, LTA, MAP3K7CL, NDUFS7, COL13A1, SRCAP, ADCY5, APOH, SPACA5, SLC12A8, ESR1, ZNF763,
ISLR, DHODH, SLC37A3, RAB19, ZNF501, ZRSR2, SACK1E, CCR8, DLEC1, ITIH5, DEFB136, NAV2, VSIG8, DHTKD1, PKN2, EHD2, OR5B21, ARID1B, TAOK1, IGLL5, TGOLN2, SOX6, ZNF69, FCGR1A, GAST,
EDARADD, SH3GL3, SRP19, OR10S1, RTN4R, PRKCQ, SPNS2, ACSM1, PAFAH2, CFB, UNC93B1, TRIM26, IFNAR2-IL10RB, KCTD4, ESYT2, SAYSD1, EEF1AKMT3, SLAMF8, TRPS1, SPINK4, MT1HL1, VN1R5, EMC8, TXNDC11, EVPL,
TMEM181, ZNF852, ATP6V0A2, CIB2, IDH3A, HVCN1, LRRC10B, MXI1, SIN3B, PTBP1, UBE2L5, HCK, CASP12, GAGE12B, ZNF273, P2RY13, LARGE2, DHX8, OR5M3, SNX12, MBD4, HS3ST2, TMIGD2, FUT5, ZFYVE1,
TSPAN15, CLDN6, SELENOW, ATOH8, CATSPER2, SPIRE2, TERF2IP, IFNAR2, UGT1A5, SMPDL3B, MYO15B, PFKFB1, DBNL, FRMD8, CHTF18, KCNA6, PKIG, DNAJC1, MAP4K5, SOX30, ABCB8, GPS1, SEPSECS, HLA-A, CNTD1,
COA3, INS-IGF2, INS, MAPT, CCDC30, KRTAP10-1, KRTAP10-5, MRPS10, PODN, TRIM42, NOL6, SLC4A3, OR52A5, ZNF418, HDAC3, PALD1, ITGA3, OGFOD1, DYRK2, ARHGEF4, CSP2, GRPR, ETS1, ATP6V0D2, KIR3DL3,
CER1, PLCE1, TBXT, ZNF782, OLIG2, KLK8, GUCA2A, RHOC, MED11, ZNF233, ZNF627, TNRC6A, KARS1, COPG1, CLDN19, POP5, ACHE, CYB5R5, GREM2, PAQR5, PCDH10, TNS2, CCDC174, OR2C1, ZNF16,
WAC, ZFP90, FAM90A1, UBE2I, SCN7A, ZSWIM9, CELA3A, CTRB1, MTX2, ACTN2, POLR2J3, ST8SIA1, DMRT3, CHRNA5, PALS2, FDFT1, THEMIS2, RARRES1, THOC2, GCGR, TJP3, SPACA3, MRPL34, CCL25, CRTC3,
AMT, ATPAF2, PTCH1, SPRYD7, RFPL4AL1, RFPL4A, SNRPA, EGFLAM, OMA1, OR2H2, UBXN7, FCRLB, OR52B2, SFT2D3, WIPI2, ZNF551, SNX15, WTAP, TACC2, SLC5A9, USP5, ELF5, TNFSF12, CRNN, DPPA4,
BEST4, ZBTB44, MS4A5, SPDYE13, ETDB, ARL4A, RSPH9, DDX19A, APOM, BAG6, MAGEC3, KLKB1, OR6C2, CFAP92, SEL1L, YPEL4, CDH23, SUCLG1, TNFRSF1B, NPEPPS, ZBTB16, C5AR1, NPIPB15, MRAS, SLC4A1,
MCM10, MUTYH, ACRBP, PLAC1, PLOD1, OLFML2A, GRIK4, NAPSA, PLN, SLC45A4, ANKHD1-EIF4EBP3, ITGB3, PPP1R2B, BPI, GPAT3, IL22RA1, TC2N, PSG6, ATP6V0A1, PPP1R17, DLC1, FNDC7, TOR1B, CNOT9, NAE1,
COX7B, SLC5A8, FBXL6, CPLX2, C1QTNF4, TPSAB1, ZNF827, MPZL3, IL1B, OR12D2, TLE5, FBXL2, NELFCD, OR5B12, SLC25A45, SLFN13, KIR2DL4, GIPR, CCDC9, SPRR2B, ALOXE3, SYN1, OXR1, ABRACL, MOSPD3,
WDR90, RIPK1, ERLIN2, DAGLA, IFNL4, MTFP1, GDE1, SEC16B, KRTAP19-2, ATP2B3, CCDC32, EI24, CUEDC1, CPT1C, XDH, RBM3, HLA-DOA, SPRR4, PWWP3A, ZNF705B, USP48, TOP3B, TADA3, MAGEB5, BNIP3L,
BOLA1, H2AC21, NINJ2, MRPL4, EMC4, CRISP2, PPFIA3, EXO1, FECH, LUC7L3, PRADC1, LIPJ, JMJD7, JMJD7-PLA2G4B, VPS11, TLE3, IL17D, ENY2, ITPRIPL2, LINC02268, CROCC2, PRX, CBFA2T3, SLC29A3, UBAP1,
RNF11, DDA1, CXCL2, TM4SF19, SLC39A10, GATB, GPR32, OR2AG1, HEPHL1, ALDH1A2, RPH3A, UBAC2, DNAJC6, PID1, AWAT1, TDRD1, ACOT13, TDP2, HNRNPH3, DSPP, MRPL1, CENPS-CORT, ACSM5, PRMT2, KCNH5,
EPS8L1, MAGEB18, TP53INP2, IMPA2, PGAP1, GJA1, SYNGAP1, AGAP5, ZNF121, HCLS1, UBE2Q2, SNRPD3, GUCD1, REC8, CTNNBIP1, DNAH12, CCT7, SYT15, MYO1H, DNAJC2, ALKBH5, COL21A1, RNF185, STEAP4, SLC9A8,
WDR17, ST8SIA2, LRR1, GAR1, TSTD1, TXNRD2, ZNF776, OR10G9, CCDC38, PTMS, DNAJC10, FAM117A, DOCK8, GLCE, FST, SRR, UBE2U, FBXO9, SLC9C2, ZNF699, MYO1G, ARHGEF35, KCNK15, SH2D3A, IGFL4,
PAWR, HDX, PEAK3, POPDC3, CCL22, CMTM3, POLM, CD200, CROCC, PDYN, INAFM2, PLSCR5, CFAP107, PTPN11, KRTCAP3, LYPD4, GINS2, SLC8B1, OR10J5, LAMC3, LSM5, COMMD4, WDFY4, TRIM33, SIGLEC15,
ZNF346, UIMC1, TMSB10, MSH5, CCDC117, SH3GLB2, ZDHHC15, UNK, ZNF600, KCNK5, FSCB, VPS51, PRELP, HNRNPM, STK17B, NBEA, HS6ST2, OR4D2, DRC7, OR11L1, MCUB, CD44, MTARC2, NPHP1, TTR,
UBE4A, SMIM26, KCTD7, CAMK2B, SLC9A4, CYSRT1, MAGEA9, VPS8, INSL4, PIGQ, NHLRC4, SLC9C1, NFATC2IP, PGA3, KLF7, OR4A16, CCDC86, ADORA1, SPINK7, LTF, ITGA6, UCN3, NPIPB13, KLHL30, ERMP1,
BZW1, CDYL, CGN, DDX60, LIAT1, PFKFB2, PARP10, TMEM138, COASY, BRD9, TRIP13, SLC5A11, SACK1D, PEX12, SNRNP70, RSPO1, ANKRD6, FBXL15, PRRT3, SMIM10L2B, KLRF1, UBL4B, KCNK4, UBE2A, FAM124A,
ACADVL, SYDE1, PCARE, KRABD5, SH3D19, RRP36, B3GNT3, ANGPTL8, ZNF37A, FTHL17, LAMC2, ZBED2, SLC27A2, NPB, AMN1, KIR3DL2, ENHO, PTPRJ, ZNF804B, XKR5, SHISA7, DIPK1A, UBE2D4, URGCP, LACTB2,
RASGRP1, GCSAM, IL33R, IL18R1, ATP11B, ATP5MC1, SELPLG, TUBAL3, FDPS, ADGRF5, CLIP1, COX6A2, EXOC3L1, PSG8, UBR7, GON7, PRSS16, LOC124905743, SIRT2, ACR, OPA3, GPR4, POMZP3, TMPRSS4, CHRNB3,
TULP4, OTULIN-DT, G0S2, NDUFAB1, ZNF692, DHFR2, E2F4, ADGRA2, CXCL14, OOSP4A, CFLAR, PAEP, SIRPB2, GPD2, BLVRA, RAB37, BLTP3A, ATP6V1H, SRF, PKD2L1, IFT88, ERBIN, NPR2, CA4, SLC71A2,
POLR2G, PPT1, FBXO40, TRIM28, RAPGEF4, HS6ST3, ST3GAL3, SEL1L2, IFI6, RAB18, VRTN, ABCD4, SMIM5, ICE1, NBPF11, RNF148, ELK4, STK38, CDH11, KCNJ5, HES3, VIL1, RRP1B, ADAT1, TEX13D,
RELN, AIMP1, VPS18, LSR, KCNJ1, FAAP20, SMIM29, ZNF277, DNAL1, STIMATE, STIMATE-MUSTN1, OR5W2, SLC1A3, KRTAP26-1, PCDHB16, OR6T1, BTF3L4, SPEM1, IQCK, NMU, TMEM132A, NEGR1, B9D1, AHCYL2, CRYBA1,
PHYH, NR2F2, TRNAU1AP, TIMP4, HOXA6, POLR1H, CAND2, DAGLB, SLC39A13, TNFAIP3, PUM3, RNF144A, ZNF19, ZNF385D, RPS3, EIF2S1, PRSS41, STX3, ATPAF1, WDR31, NGFR, ACP5, GCNT1, MAD2L1, APOBEC4,
HRCT1, NFASC, SLC25A32, CHTOP, CD19, RHOBTB2, OR6C65, PTCD1, SIRAL2, DEFB124, SMIM31, FAM86B2, FAM86B1, MPV17, AZU1, SEM1, TMEM150B, NDUFC1, MFSD1, TMEM233, SHLD2, SLC9B2, RPS27A, GET3, RBL2,
KRT16, BEND3, CAPN10, NLRP11, NUP93, OR6B2, MRLN, EXOC6, CKAP2L, ANKRD7, POTEG, SCN10A, SLC35G2, NPAP1, MMP1, GLI2, H1-0, GTF3C3, SCP2D1, SCAP, PLAU, MFSD11, UBN2, SLC25A28, MRPS27,
BCL7B, NLRP2B, RPL30, H1-7, MRPS17, ARHGAP33, HTRA4, TACR1, KLK1, SQOR, ARHGAP31, KRT37, ZFYVE16, TMOD4, OR52E4, VAV1, ZDHHC8, PPEF2, NRSN2, MRGPRE, YJU2, SPOP, PROC, HPD, NUP214,
PPM1L, DOLPP1, SACK1A, SNAPC1, PTGES3L-AARSD1, PTGES3L, RUNDC1, ZNF527, TPRA1, CENPVL3, CENPVL2, TAS2R1, CYB561A3, NDST1, LZTS3, DBNDD2, MAGEB16, RGS14, SYNC, CMC1, ZSCAN12, PMEL, NDUFAF3, ARMH1, GPR62,
PSMF1, AURKAIP1, ZNF525, CDKL1, FAM167B, IDH3G, OXLD1, PCMTD2, CCDC137, RGS9BP, ZNF85, FXYD1, STRIP2, DCAKD, PEA15, CLEC4F, ZNF566, MAGED4, SPATA2, OGFR, CASP8AP2, EPHB1, TIMMDC1, JADE3, NCOA1,
DAAM1, ZNF488, CPSF2, PIP5K1A, SKAP1, SAXO4, RHOV, NECTIN4, OR51E2, OR51C1, MAP3K11, ZNF268, HSD3B2, AGAP9, GALNT17, PKP2, MAGEA12, CSAG1, MINAR1, BBOX1, CD300C, STUM, KHDC1L, CHST12, MAGEA1
